Organism: Homo sapiens
Source: TFLink, small- and large-scale evidence

Targets (93):
- AKAP11 (A-kinase anchoring protein 11)
- ANKFY1 (ankyrin repeat and FYVE domain containing 1)
- ARF3 (ARF GTPase 3)
- ASXL1 (ASXL transcriptional regulator 1)
- ATG4B (autophagy related 4B cysteine peptidase)
- BTBD10 (BTB domain containing 10)
- CBX3 (chromobox 3)
- CDK12 (cyclin dependent kinase 12)
- CHAF1A (chromatin assembly factor 1 subunit A)
- CIAPIN1 (cytokine induced apoptosis inhibitor 1)
- COASY (Coenzyme A synthase)
- COQ9 (coenzyme Q9)
- COX11 (cytochrome c oxidase copper chaperone COX11)
- CUL3 (cullin 3)
- DAGLA (diacylglycerol lipase alpha)
- DAZAP1 (DAZ associated protein 1)
- DBR1 (debranching RNA lariats 1)
- DCAF16 (DDB1 and CUL4 associated factor 16)
- DCHS1 (dachsous cadherin-related 1)
- DENR (density regulated re-initiation and release factor)
- DERL2 (derlin 2)
- EGLN3 (egl-9 family hypoxia inducible factor 3)
- EIF5 (eukaryotic translation initiation factor 5)
- ERCC6L2 (ERCC excision repair 6 like 2)
- ERGIC2 (ERGIC and golgi 2)
- FAM135A (family with sequence similarity 135 member A)
- FBXL5 (F-box and leucine rich repeat protein 5)
- FCMR (Fc mu receptor)
- GFI1B (growth factor independent 1B transcriptional repressor)
- GPATCH3 (G-patch domain containing 3)
- GPR137 (G protein-coupled receptor 137)
- GRK4 (G protein-coupled receptor kinase 4)
- HNRNPA2B1 (heterogeneous nuclear ribonucleoprotein A2/B1)
- HSD17B6 (hydroxysteroid 17-beta dehydrogenase 6)
- IREB2 (iron responsive element binding protein 2)
- LRSAM1 (leucine rich repeat and sterile alpha motif containing 1)
- LTBP3 (latent transforming growth factor beta binding protein 3)
- LUC7L2 (LUC7 like 2, pre-mRNA splicing factor)
- MAP2K2 (mitogen-activated protein kinase kinase 2)
- MARCHF7 (membrane associated ring-CH-type finger 7)
- MBTPS1 (membrane bound transcription factor peptidase, site 1)
- MDH2 (malate dehydrogenase 2)
- MICOS10 (mitochondrial contact site and cristae organizing system subunit 10)
- MICOS10-NBL1 (MICOS10-NBL1 readthrough)
- MRPL57 (mitochondrial ribosomal protein L57)
- MTMR8 (myotubularin related protein 8)
- NCAPG (non-SMC condensin I complex subunit G)
- NCOA4 (nuclear receptor coactivator 4)
- NOP14 (NOP14 nucleolar protein)
- NR3C1 (nuclear receptor subfamily 3 group C member 1)
- PKIB (cAMP-dependent protein kinase inhibitor beta)
- PLEC (plectin)
- PLEKHG4 (pleckstrin homology and RhoGEF domain containing G4)
- POU2F3 (POU class 2 homeobox 3)
- PPP4R3B (protein phosphatase 4 regulatory subunit 3B)
- PRDX1 (peroxiredoxin 1)
- PSMD5 (proteasome 26S subunit, non-ATPase 5)
- PTPN4 (protein tyrosine phosphatase non-receptor type 4)
- PURA (purine rich element binding protein A)
- QRICH1 (glutamine rich 1)
- RAD51D (RAD51 paralog D)
- RBM39 (RNA binding motif protein 39)
- RBPJ (recombination signal binding protein for immunoglobulin kappa J region)
- RNF167 (ring finger protein 167)
- RPL12 (ribosomal protein L12)
- RPL17 (ribosomal protein L17)
- RPL17-C18orf32 (RPL17-C18orf32 readthrough)
- RPS19 (ribosomal protein S19)
- RPS6 (ribosomal protein S6)
- RPS7 (ribosomal protein S7)
- SCAMP5 (secretory carrier membrane protein 5)
- SEC62 (SEC62 preprotein translocation factor)
- SEC63 (SEC63 protein translocation regulator)
- SKA3 (spindle and kinetochore associated complex subunit 3)
- SLC12A2 (solute carrier family 12 member 2)
- SLC25A11 (solute carrier family 25 member 11)
- SLC25A4 (solute carrier family 25 member 4)
- SPPL3 (signal peptide peptidase like 3)
- SQSTM1 (sequestosome 1)
- STRIP1 (striatin interacting protein 1)
- STXBP4 (syntaxin binding protein 4)
- STYXL1 (serine/threonine/tyrosine interacting like 1)
- TAOK1 (TAO kinase 1)
- TIPIN (TIMELESS interacting protein)
- TMEM18 (transmembrane protein 18)
- TMEM209 (transmembrane protein 209)
- TSPYL6 (TSPY like 6)
- TTI2 (TELO2 interacting protein 2)
- TUBGCP5 (tubulin gamma complex component 5)
- UBE2I (ubiquitin conjugating enzyme E2 I)
- UHRF2 (ubiquitin like with PHD and ring finger domains 2)
- ZBED11 (zinc finger BED-type containing 11)
- ZNF850 (zinc finger protein 850)

Transcription factor: ARHGAP35 (Rho GTPase activating protein 35)
